Organism: Homo sapiens
Source: HGNC gene groups

Members (2):
- MIR1289-1
- MIR1289-2

Gene group: MicroRNA MIR1289 family (MIR1289)
References: PMID:23344721.
Identifier: HGNC group 1864
Parent terms: subgroup of MicroRNAs (MIR)
